NONHSAG015902
Homo sapiens, miEAA, NPInter precursor

microRNAs (2):
- hsa-mir-181c
- hsa-mir-181d
